# GO0060155 platelet dense granule organization

Organism: Homo sapiens
Source: miEAA, miRWalk GO mature

microRNAs (12):
- hsa-let-7a-5p
- hsa-miR-128-3p
- hsa-miR-19a-3p
- hsa-miR-23b-3p
- hsa-miR-26a-5p
- hsa-miR-26b-5p
- hsa-miR-27a-3p
- hsa-miR-33a-5p
- hsa-miR-33b-5p
- hsa-miR-378a-3p
- hsa-miR-758-3p
- hsa-miR-877-3p
